microRNA set: epithelial cell migration (GO:0010631)
Species: Rattus norvegicus
Database: miEAA, GO Annotations indirect mature

microRNAs (5):
- rno-miR-146a-5p
- rno-miR-29a-3p
- rno-miR-30a-5p
- rno-miR-139-5p
- rno-miR-203a-3p
